# PMC2875058__F2

Organism: Homo sapiens
Source: Harmonizome dataset PFOCR Pathway Figure Associations 2023
Set type: pathway

Several disease pathways involved in AD pathogenesis (Pathway Figure Optical Character Recognition, )

Genes (10):
APOE, APP, BACE1, CALHM1, CLU, CR1, DNMBP, PICALM, PSEN1, SORL1

Study: PMC2875058
Link: https://pfocr.wikipathways.org/figures/PMC2875058__F2.html
